Organism: Homo sapiens
Source: Human Phenotype Ontology gene annotations

Genes with this phenotype in their diseases (3):
- ABCA5 (ATP binding cassette subfamily A member 5): gingival fibromatosis-hypertrichosis syndrome (OMIM:135400)
- ABCC9 (ATP binding cassette subfamily C member 9): hypertrichotic osteochondrodysplasia Cantu type (OMIM:239850)
- KMT2A (lysine methyltransferase 2A): Wiedemann-Steiner syndrome (ORPHA:319182, frequent)

Phenotype: Congenital, generalized hypertrichosis
A confluent, generalized overgrowth of silvery blonde to gray lanugo hair at birth.
Identifier: HP:0004540
Synonyms: Congenital generalised hypertrichosis; Congenital generalized hypertrichosis; Congenital, generalised hypertrichosis; Hypertrichosis universalis
Parent terms: is a Hypertrichosis
